# PROSTAGLANDIN A2

Organism: Homo sapiens
Source: DGIdb

Targets (6):
- ALDH1A1 (aldehyde dehydrogenase 1 family member A1): DTC
- BAZ2B (bromodomain adjacent to zinc finger domain 2B): DTC
- EHMT2 (euchromatic histone lysine methyltransferase 2): DTC
- PTPN7 (protein tyrosine phosphatase non-receptor type 7): DTC
- HPGD (15-hydroxyprostaglandin dehydrogenase): DTC
- POLB (DNA polymerase beta): DTC
